Organism: Homo sapiens
Source: Harmonizome dataset PFOCR Pathway Figure Associations 2023
Set type: pathway

Genes (9):
MCM2, MCM3, MCM4, MCM5, MCM6, MCM7, PCNA, POLN, RAD18

Gene set: PMC2951227__F7
Hypothetical model for Rad18-dependent activation of the FA pathway in response to bulky DNA adducts (Pathway Figure Optical Character Recognition, )
Study: PMC2951227
Link: https://pfocr.wikipathways.org/figures/PMC2951227__F7.html
